decreased fasted circulating glucose level
Mus musculus (genes given as human orthologs), Harmonizome dataset MPO Gene-Phenotype Associations

reduction in the amount of glucose in the blood at some defined time point after eating compared to controls (Mammalian Phenotype Ontology, MP_0013278)

Link: http://www.informatics.jax.org/searches/Phat.cgi?id=MP:0013278
Set type: phenotype
Association: gene-phenotype associations from phenotyping studies of knockout mice
Measurement: association by various assays depending on phenotype

Genes (11):
ATN1, CABP1, CNOT3, ELMO1, JAM3, MAP3K1, MIR184, P2RX6, RNF183, SLC20A2, TBKBP1
